Set: PIGV
Species: Homo sapiens
Database: Harmonizome dataset Pathway Commons Protein-Protein Interactions
Description: phosphatidylinositol glycan anchor biosynthesis, class V. This gene encodes a mannosyltransferase enzyme involved in the biosynthesis of glycosylphosphatidylinositol (GPI). GPI is a complex glycolipid that functions as a membrane anchor for many proteins and plays a role in multiple cellular processes including protein sorting and signal transduction. The encoded protein is localized to the endoplasmic reticulum and transfers the second mannose to the GPI backbone. Mutations in this gene are associated with hyperphosphatasia mental retardation syndrome. Alternatively spliced transcript variants have been observed for this gene. [provided by RefSeq, Feb 2011] (NCBI Entrez Gene Database, 55650)
Link: http://www.ncbi.nlm.nih.gov/gene/55650
Set type: interacting protein
Association: protein-protein associations from low-throughput or high-throughput protein-protein interaction data
Measurement: association by data aggregation

Genes (2):
- BAG3 (BAG cochaperone 3)
- UBC (ubiquitin C)
